beta-glucuronidase activity
Bos taurus, Gene Ontology annotations

Catalysis of the reaction: a beta-D-glucuronoside + H2O = an alcohol + D-glucuronate.

Identifier: GO:0004566
Parent terms: is a glucuronidase activity
Aspect: molecular function
Evidence codes: IBA biological aspect of ancestor; IEA electronic annotation

Genes annotated directly (3):
- GUSB (glucuronidase beta): enables, IEA
- KL (klotho): enables, IEA
- LOC101904377 (beta-glucuronidase-like): enables, IBA
